Organism: Homo sapiens
Source: DGIdb

Targets (4):
- HPGD (15-hydroxyprostaglandin dehydrogenase): DTC
- NFE2L2 (NFE2 like bZIP transcription factor 2): DTC
- KAT2A (lysine acetyltransferase 2A): DTC
- MME (membrane metalloendopeptidase): inhibitor; GuideToPharmacology

Compound: THIORPHAN
